# PMC10671441__F8

Organism: Homo sapiens
Source: Harmonizome dataset PFOCR Pathway Figure Associations 2024
Set type: pathway
Association: protein-pathway associations extracted from figures in published literature
Measurement: association by literature curation

S-Adenosylhomocysteine Hydrolase Downregulation on Wnt Signaling Pathway in SW480 Cells (Pathway Figure Optical Character Recognition, )

Genes (9):
APOF, BCL2, CFLAR, CSF3, FAS, HGF, MYC, POLI, TH

Study: PMC10671441
Link: https://pfocr.wikipathways.org/figures/PMC10671441__F8.html
